# Cancer cell, Breast, Metastatic breast cancer

Organism: Homo sapiens
Source: CellMarker 2.0
Tissue: Breast
Condition: Metastatic breast cancer

Marker genes (3):
- NKX2-1 (NK2 homeobox 1): reported as TTF-1; experiment (PMID 33011748)
- GATA3 (GATA binding protein 3): experiment (PMID 33011748)
- EREG (epiregulin): reported as ER; experiment (PMID 33011748)

Cell Ontology: CL:0001064
Papers: TRPS1: a highly sensitive and specific marker for breast carcinoma, especially for triple-negative breast cancer. Modern pathology : an official journal of the United States and Canadian Academy 2020 (PMID 33011748)
